Mental Retardation, X-Linked 1
Homo sapiens, DisGeNET, curated associations

UMLS: C2931498
Class: Disease or Syndrome

Associated genes (32):
- IQSEC2 (IQ motif and Sec7 domain ArfGEF 2): score 0.72; CTD, GENOMICS_ENGLAND, ORPHANET, UNIPROT; 2 papers
- DLG3 (discs large MAGUK scaffold protein 3): score 0.55; ORPHANET; 1 papers
- GDI1 (GDP dissociation inhibitor 1): score 0.50; ORPHANET; 1 papers
- ACSL4 (acyl-CoA synthetase long chain family member 4): score 0.33; ORPHANET; 1 papers
- PAK3 (p21 (RAC1) activated kinase 3): score 0.33; ORPHANET; 1 papers
- MECP2 (methyl-CpG binding protein 2): score 0.32; ORPHANET; 1 papers
- ARX (aristaless related homeobox): score 0.32; ORPHANET; 1 papers
- DMD (dystrophin): score 0.31; ORPHANET; 1 papers
- HCFC1 (host cell factor C1): score 0.31; ORPHANET; 1 papers
- RPS6KA3 (ribosomal protein S6 kinase A3): score 0.31; ORPHANET; 1 papers
- TSPAN7 (tetraspanin 7): score 0.31; ORPHANET; 2 papers
- ZNF41 (zinc finger protein 41): score 0.31; ORPHANET; 1 papers
- IL1RAPL1 (interleukin 1 receptor accessory protein like 1): score 0.31; ORPHANET; 2 papers
- FTSJ1 (FtsJ RNA 2'-O-methyltransferase 1): score 0.31; ORPHANET; 1 papers
- AGTR2 (angiotensin II receptor type 2): score 0.30; ORPHANET; 1 papers
- CLCN4 (Cl-/H+ antiporter 4): score 0.30; ORPHANET; 1 papers
- SYP (synaptophysin): score 0.30; ORPHANET; 1 papers
- ZNF711 (ZFX family zinc finger ZNF711): score 0.30; ORPHANET; 1 papers
- USP9X (ubiquitin specific peptidase 9 X-linked): score 0.30; ORPHANET; 1 papers
- ARHGEF6 (Rac/Cdc42 guanine nucleotide exchange factor 6): score 0.30; ORPHANET; 1 papers
- FRMPD4 (FERM and PDZ domain containing 4): score 0.30; ORPHANET; 1 papers
- MED12 (mediator complex subunit 12): score 0.30; ORPHANET; 0 papers
- MID2 (midline 2): score 0.30; ORPHANET; 1 papers
- CNKSR2 (connector enhancer of kinase suppressor of Ras 2): score 0.30; ORPHANET; 1 papers
- STEEP1 (STING1 ER exit protein 1): score 0.30; ORPHANET; 1 papers
- UPF3B (UPF3B regulator of nonsense mediated mRNA decay): score 0.30; ORPHANET; 2 papers
- ALG13 (ALG13 UDP-N-acetylglucosaminyltransferase subunit): score 0.30; ORPHANET; 1 papers
- SLC9A7 (solute carrier family 9 member A7): score 0.30; ORPHANET; 1 papers
- RAB39B (RAB39B, member RAS oncogene family): score 0.30; ORPHANET; 1 papers
- PTCHD1 (patched domain containing 1): score 0.30; ORPHANET; 2 papers
- ZNF81 (zinc finger protein 81): score 0.30; ORPHANET; 1 papers
- USP27X (ubiquitin specific peptidase 27 X-linked): score 0.30; ORPHANET; 1 papers
